Relations of Homo sapiens DYNLL1 in curated interaction databases, through Pathway Commons

DYNLL1 interacts with AAR2 (BioGRID) [PMID 28515276]; ABCE1 (BioGRID) [PMID 25659154]; ACTB (BioGRID/HPRD) [PMID 14760703]; ACTC1 (HPRD) [PMID 14760703]; ACTG1 (BioGRID/HPRD) [PMID 14760703]; ACTR10 (BioGRID) [PMID 35271311]; ACTR1A (BioGRID) [PMID 35271311]; ADNP (IntAct/BioGRID) [PMID 26496610, 33961781, 35271311]; AGGF1 (IntAct/BioGRID) [PMID 20360068, 33961781, 35271311]; AIFM1 (BioGRID) [PMID 35831314]; AKAP9 (IntAct/BioGRID) [PMID 26496610, 33961781, 35271311]; ALDOA (HPRD) [PMID 14760703]; AMBRA1 (IntAct/BioGRID) [PMID 20360068, 20921139, 27173435, 30166453, 35271311]; AMOT (IntAct/BioGRID) [PMID 19615732, 24255178, 24366813, 27173435, 33961781, 35271311]; AMOTL1 (BioGRID) [PMID 24981860, 33961781, 35271311]; AMOTL2 (IntAct/BioGRID) [PMID 24255178, 25416956, 33961781, 35271311]; ANKRD20A2P (BioGRID) [PMID 33961781]; ANKRD20A4P (BioGRID) [PMID 33961781, 35271311]; ANLN (BioGRID) [PMID 31586073]; ARAF (BioGRID) [PMID 29777862]; ARB2A (IntAct/BioGRID) [PMID 20360068, 33961781, 35271311]; ASF1B (IntAct/BioGRID) [PMID 17353931]; ATG16L1 (BioGRID) [PMID 30196744, 37689310]; ATMIN (BioGRID) [PMID 33961781, 35271311]; ATP5F1A (BioGRID) [PMID 35831314].
DYNLL1 interacts with AURKA (BioGRID) [PMID 32989298]; B3GALT4 (IntAct/BioGRID) [PMID 21900206]; BACH1 (IntAct/BioGRID) [PMID 33961781, 35271311, 35914814]; BAP1 (BioGRID) [PMID 35446349]; BASP1 (BioGRID) [PMID 35831314]; BCAS1 (BIND/IntAct/BioGRID/HPRD) [PMID 11148209, 17353931]; BCL2 (BioGRID) [PMID 10198631]; BCL2L1 (BioGRID) [PMID 10198631, 33961781]; BCL2L11 (BIND/IntAct/BioGRID/HPRD) [PMID 10198631, 11178896, 12591950, 14561217, 15193260, 15897869 and 3 more]; BCR (IntAct/BioGRID) [PMID 32707033]; BECN1 (BioGRID) [PMID 20921139]; BLM (BioGRID) [PMID 30464262]; BLTP3B (IntAct/BioGRID) [PMID 20360068, 26496610, 33961781, 35271311]; BMF (IntAct/BioGRID) [PMID 14561217, 31505170, 32296183]; BMI1 (BioGRID) [PMID 24457600]; BORA (BioGRID) [PMID 33961781, 35271311]; BTF3 (BioGRID) [PMID 33644029]; C10orf88 (BioGRID) [PMID 33961781]; C14orf119 (IntAct/BioGRID) [PMID 32296183]; C19orf44 (IntAct/BioGRID) [PMID 32296183]; C4orf46 (BioGRID) [PMID 33961781]; CA2 (HPRD) [PMID 14760703]; CACNB1 (HPRD) [PMID 14760703]; CAMK2G (IntAct/BioGRID) [PMID 32707033]; CANX (IntAct/BioGRID) [PMID 29568061].
DYNLL1 interacts with CAPZB (BioGRID) [PMID 35271311]; CAV1 (IntAct/BioGRID) [PMID 26496610]; CBX1 (IntAct/BioGRID) [PMID 27705803]; CBX3 (IntAct/BioGRID) [PMID 27705803]; CCDC136 (BioGRID) [PMID 33961781]; CCDC18 (IntAct/BioGRID) [PMID 26496610]; CCDC28A (BioGRID) [PMID 32296183]; CCDC77 (IntAct/BioGRID) [PMID 26496610]; CCNF (BioGRID) [PMID 36114006]; CCR1 (BioGRID) [PMID 33961781]; CCSER1 (BioGRID) [PMID 33961781, 35271311]; CCSER2 (BioGRID) [PMID 33961781, 35271311]; CD44 (IntAct/BioGRID) [PMID 26496610]; CDADC1 (BioGRID) [PMID 33961781]; CDC25B (BIND) [PMID 15897869]; CDC42BPG (BioGRID) [PMID 33961781]; CDK5RAP2 (IntAct/BioGRID) [PMID 26496610, 33961781, 35271311, 35709258]; CDR2 (BioGRID) [PMID 33961781]; CDR2L (BioGRID) [PMID 33961781]; CEP128 (IntAct/BioGRID) [PMID 26638075]; CEP131 (IntAct/BioGRID) [PMID 26496610]; CEP152 (IntAct/BioGRID) [PMID 26496610, 33961781]; CEP20 (IntAct/BioGRID) [PMID 26496610]; CEP72 (IntAct/BioGRID) [PMID 26496610]; CFL1 (BioGRID) [PMID 26344197].
DYNLL1 interacts with CFTR (IntAct) [PMID 29924966, 36012204]; CHD4 (BioGRID) [PMID 35271311]; CHD6 (IntAct) [PMID 17353931]; CHMP4B (BioGRID) [PMID 31586073]; CIMAP1A (IntAct/BioGRID) [PMID 32296183]; CISH (IntAct) [PMID 18420585]; CIT (BioGRID) [PMID 31586073]; CIZ1 (IntAct/BioGRID) [PMID 20360068, 26496610, 27173435, 33961781, 35271311]; CLINT1 (IntAct/BioGRID) [PMID 26496610, 27173435]; CLIP2 (HPRD) [PMID 14760703]; COP1 (BioGRID) [PMID 37689310]; COPS2 (BioGRID) [PMID 35831314]; COPS3 (BioGRID) [PMID 35831314]; COPS4 (BioGRID) [PMID 35831314]; COPS5 (IntAct/BioGRID) [PMID 18850735, 35831314]; COPS6 (BioGRID) [PMID 35831314]; COPS7A (BioGRID) [PMID 35831314]; COPS7B (BioGRID) [PMID 35831314]; COPS8 (BioGRID) [PMID 35831314]; COQ8A (IntAct/BioGRID) [PMID 32707033]; COX15 (IntAct/BioGRID) [PMID 29128334]; CPOX (BioGRID) [PMID 35831314]; CREB3L2 (IntAct/BioGRID) [PMID 20360068]; CS (HPRD) [PMID 14760703]; CSNK1A1 (IntAct/BioGRID) [PMID 23455922].
DYNLL1 interacts with CSNK1D (IntAct/BioGRID) [PMID 32707033]; CTTNBP2 (BioGRID) [PMID 33961781, 35271311]; CTTNBP2NL (IntAct/BioGRID) [PMID 20360068, 26496610, 33961781, 35271311]; CUL1 (IntAct/BioGRID) [PMID 21145461]; CUL3 (BioGRID) [PMID 35563538]; DAZ1 (HPRD) [PMID 16946704]; DAZAP1 (BioGRID) [PMID 26344197]; DCAF1 (BioGRID) [PMID 35831314]; DCAF7 (IntAct/BioGRID) [PMID 20360068, 27173435, 35271311]; DCTN1 (BioGRID) [PMID 11056532, 35271311, 35831314]; DCTN2 (BioGRID) [PMID 35271311]; DCTN3 (BioGRID) [PMID 35271311]; DCTN4 (BioGRID) [PMID 35271311]; DCTN5 (IntAct/BioGRID) [PMID 32296183]; DDA1 (BioGRID) [PMID 35271311]; DDB1 (BioGRID) [PMID 35271311]; DDHD1 (IntAct/BioGRID) [PMID 27173435]; DDRGK1 (BioGRID) [PMID 32807901]; DDX3X (BioGRID) [PMID 17353931]; DEDD (BioGRID) [PMID 33961781]; DEFA1 (IntAct/BioGRID) [PMID 20360068]; DEFA1B (IntAct/BioGRID) [PMID 20360068]; DIABLO (IntAct/BioGRID) [PMID 27173435, 35271311]; DLD (IntAct/BioGRID) [PMID 29128334]; DLG2 (BioGRID) [PMID 10844022].
DYNLL1 interacts with DLG4 (BioGRID/HPRD) [PMID 10844022, 14760703]; DLG5 (BioGRID) [PMID 33961781, 35271311]; DLGAP1 (BIND/BioGRID/HPRD) [PMID 10844022, 11122378, 11148209]; DNA2 (BioGRID) [PMID 30464262]; DNAH7 (IntAct) [PMID 20360068]; DNAJB9 (IntAct/BioGRID/HPRD) [PMID 16169070]; DNAL4 (IntAct/BioGRID) [PMID 32296183, 33961781]; DNM2 (HPRD) [PMID 14760703]; DNM3 (HPRD) [PMID 14760703]; DNMT1 (HPRD) [PMID 14760703]; DOCK7 (BioGRID) [PMID 35831314]; DPPA3 (IntAct/BioGRID) [PMID 32296183]; DSP (IntAct/BioGRID) [PMID 26496610]; DYNC1H1 (IntAct/BioGRID/HPRD) [PMID 14760703, 20360068, 24986880, 26496610, 33961781, 35271311 and 1 more]; DYNC1I1 (BioGRID/HPRD) [PMID 11148209, 12475239, 20921139, 33961781, 34133714]; DYNC1I2 (IntAct/BioGRID) [PMID 17353931, 20360068, 24986880, 26496610, 28718761, 33961781 and 2 more]; DYNC1LI1 (IntAct/BioGRID) [PMID 20360068, 26496610, 33961781, 35271311, 35831314]; DYNC1LI2 (IntAct/BioGRID) [PMID 20360068, 22863883, 24986880, 26496610, 33961781, 35271311]; DYNC2H1 (IntAct/BioGRID) [PMID 31451806, 35271311, 35831314]; DYNC2I1 (IntAct/BioGRID) [PMID 20360068, 31451806, 33961781, 35271311]; DYNC2I2 (IntAct/BioGRID) [PMID 20360068, 27173435, 31451806, 33961781]; DYNC2LI1 (IntAct/BioGRID) [PMID 31451806, 35271311]; DYNLL2 (IntAct/BioGRID) [PMID 17353931, 20360068, 26344197, 27173435, 33961781, 35271311]; DYNLRB1 (IntAct/BioGRID) [PMID 20360068, 22939629, 24986880, 26496610, 31451806, 35271311]; DYNLT1 (IntAct/BioGRID) [PMID 24986880, 27173435, 35271311, 35831314].
DYNLL1 interacts with DYNLT2B (IntAct/BioGRID) [PMID 27173435, 33961781, 35271311]; DYNLT3 (BioGRID) [PMID 35271311, 35831314]; DYRK1A (IntAct/BioGRID) [PMID 23602568, 33961781, 35271311, 35914814]; DYRK1B (IntAct/BioGRID) [PMID 23602568, 32707033]; DZANK1 (IntAct/BioGRID) [PMID 27173435]; ECT2 (BioGRID) [PMID 31586073]; EED (BioGRID) [PMID 24457600]; EEF1A1 (IntAct/BioGRID/HPRD) [PMID 16169070]; EFTUD2 (BioGRID) [PMID 28515276]; EGLN3 (BioGRID) [PMID 26972000]; EIF4B (BioGRID) [PMID 35831314]; EIF4G1 (BioGRID) [PMID 35831314]; ELL (IntAct/BioGRID) [PMID 26496610]; EML3 (IntAct/BioGRID) [PMID 20360068, 26496610, 33961781, 35271311]; EML4 (BioGRID) [PMID 35271311]; EPB41 (IntAct) [PMID 17353931]; EPB41L2 (BioGRID) [PMID 35831314]; EPB41L3 (IntAct/BioGRID) [PMID 24366813]; ERG28 (IntAct/BioGRID/HPRD) [PMID 16169070]; EZH2 (BioGRID) [PMID 36517590]; FAM117A (BioGRID) [PMID 33961781, 35271311]; FAM117B (IntAct/BioGRID) [PMID 26496610, 27173435, 28514442, 32296183, 33961781, 35271311]; FAM153A (IntAct/BioGRID) [PMID 32296183]; FAM171A1 (BioGRID) [PMID 33961781, 35271311]; FAM171A2 (BioGRID) [PMID 33961781, 35271311].
DYNLL1 interacts with FAM53B (IntAct/BioGRID) [PMID 32296183]; FAM83D (IntAct/BioGRID) [PMID 20360068, 26496610, 29789297, 33961781, 35271311]; FAU (BioGRID) [PMID 22863883]; FBXO30 (IntAct/BioGRID) [PMID 20360068, 26496610, 33961781, 35271311]; FBXO38 (IntAct/BioGRID) [PMID 20360068, 26496610, 33961781]; FBXO40 (BioGRID) [PMID 33961781]; FKBP3 (BioGRID) [PMID 22863883]; FXR1 (BioGRID) [PMID 35989368]; FZR1 (BioGRID) [PMID 33306668]; GABARAPL1 (IntAct/BioGRID) [PMID 32296183]; GABARAPL2 (IntAct/BioGRID) [PMID 32296183]; GAPDH (HPRD) [PMID 14760703]; GK (BioGRID) [PMID 14760703]; GLCCI1 (IntAct/BioGRID) [PMID 20360068, 26496610, 33961781, 35271311]; GLI3 (BioGRID) [PMID 14760703]; GLUD1 (HPRD) [PMID 14760703]; GLUL (HPRD) [PMID 14760703]; GNL3L (IntAct/BioGRID) [PMID 32296183]; GOLGB1 (IntAct/BioGRID) [PMID 26496610, 33961781, 35271311]; GPHN (IntAct/BioGRID/HPRD) [PMID 14760703, 20360068, 21094642, 26496610, 27173435, 33961781 and 1 more]; GPRIN2 (BioGRID) [PMID 32296183]; GPS1 (BioGRID) [PMID 35831314]; GRB2 (IntAct/BioGRID) [PMID 12577067, 35831314]; GRIN3A (HPRD) [PMID 14760703]; GSK3B (IntAct/BioGRID) [PMID 23455922].
DYNLL1 interacts with GYPE (BioGRID) [PMID 14760703]; H2BC3 (BioGRID) [PMID 27248496]; H4C1 (BioGRID) [PMID 30804502]; H4C11 (BioGRID) [PMID 30804502]; H4C12 (BioGRID) [PMID 30804502]; H4C13 (BioGRID) [PMID 30804502]; H4C14 (BioGRID) [PMID 30804502]; H4C15 (BioGRID) [PMID 30804502]; H4C16 (BioGRID) [PMID 30804502]; H4C2 (BioGRID) [PMID 30804502]; H4C3 (BioGRID) [PMID 30804502]; H4C4 (BioGRID) [PMID 30804502]; H4C5 (BioGRID) [PMID 30804502]; H4C6 (BioGRID) [PMID 30804502]; H4C8 (BioGRID) [PMID 30804502]; H4C9 (BioGRID) [PMID 30804502]; HADHB (BioGRID) [PMID 34133714]; HARS1 (BioGRID) [PMID 35831314]; HDAC1 (BioGRID) [PMID 35271311]; HDAC2 (IntAct/BioGRID) [PMID 20360068]; HDAC6 (BioGRID) [PMID 15937109, 31024851, 35676659]; HDLBP (BioGRID) [PMID 22863883]; HEXIM1 (BioGRID) [PMID 29845934]; HLA-B (IntAct) [PMID 17353931]; HMBOX1 (IntAct/BioGRID) [PMID 32296183, 33961781].
DYNLL1 interacts with HMMR (IntAct/BioGRID) [PMID 20360068, 26496610, 33961781, 35271311]; HNF4A (IntAct/BioGRID) [PMID 35140242]; HNRNPD (BioGRID) [PMID 14760703]; HNRNPL (BioGRID) [PMID 35831314]; HOMER3 (IntAct/BioGRID) [PMID 32296183]; HSP90AB1 (BioGRID) [PMID 35831314]; HSPA1L (BioGRID) [PMID 35831314]; HSPA5 (BioGRID) [PMID 35831314]; HSPA6 (BioGRID) [PMID 35831314]; HSPA8 (IntAct/BioGRID/HPRD) [PMID 14760703, 29568061, 32687490]; HTT (IntAct/BioGRID) [PMID 25959826, 32814053]; IARS1 (BioGRID) [PMID 35831314]; IFFO1 (BioGRID) [PMID 33961781, 35271311]; IFFO2 (IntAct/BioGRID) [PMID 20360068, 33961781, 35271311]; IFI16 (BioGRID) [PMID 25693804]; IGSF3 (BioGRID) [PMID 33961781]; IHO1 (IntAct/BioGRID) [PMID 25416956, 32296183]; ILF3 (BioGRID) [PMID 35831314]; INF2 (BioGRID) [PMID 35271311]; INPP1 (IntAct/BioGRID) [PMID 21900206]; IQCB1 (IntAct/BioGRID) [PMID 21565611]; IQUB (IntAct/BioGRID) [PMID 25416956]; IRF9 (HPRD) [PMID 16169070]; ITFG1 (BioGRID) [PMID 25437307]; JAZF1 (IntAct) [PMID 35016035].
DYNLL1 interacts with JUP (IntAct/BioGRID) [PMID 26496610]; KANK1 (IntAct/BioGRID) [PMID 20360068, 26496610, 33961781, 35271311]; KANK2 (IntAct/BioGRID) [PMID 20360068, 25416956, 26496610, 32296183, 33961781, 35271311]; KANK3 (BioGRID) [PMID 33961781]; KCNJ10 (BioGRID) [PMID 26186194]; KCNQ5 (BioGRID) [PMID 33961781]; KDM1A (IntAct/BioGRID) [PMID 20360068, 33961781, 35271311]; KIF14 (BioGRID) [PMID 31586073]; KIF21A (IntAct/BioGRID) [PMID 26496610]; KIF23 (BioGRID) [PMID 31586073]; KIF5A (BioGRID) [PMID 33961781]; KLF3 (IntAct/BioGRID) [PMID 35140242]; KLK6 (IntAct) [PMID 32814053]; KMT2C (BioGRID) [PMID 33961781, 35271311]; KNSTRN (IntAct/BioGRID) [PMID 20360068, 26496610, 33961781, 35271311]; KRT18 (IntAct/BioGRID) [PMID 26496610]; KTN1 (BioGRID) [PMID 33961781]; L3MBTL1 (IntAct/BioGRID) [PMID 24981860]; LARP4B (BioGRID) [PMID 34133714]; LARP7 (BioGRID) [PMID 29845934]; LARS1 (BioGRID) [PMID 35831314]; LCA5 (IntAct/BioGRID) [PMID 26638075, 35271311]; LDHA (HPRD) [PMID 14760703]; LGALS3BP (IntAct/BioGRID) [PMID 26496610]; LRFN4 (IntAct/BioGRID) [PMID 28514442, 33961781].
DYNLL1 interacts with LRIF1 (IntAct) [PMID 23542155]; LRRK2 (IntAct) [PMID 31046837]; LTF (IntAct/BioGRID) [PMID 20360068]; MAD2L1 (IntAct/BioGRID) [PMID 26496610]; MAP1B (HPRD) [PMID 14760703]; MAP4K4 (BioGRID) [PMID 35271311]; MAPK6 (IntAct/BioGRID) [PMID 26972000]; MAPRE1 (BioGRID) [PMID 35271311]; MAPT (IntAct) [PMID 26269332, 35063084]; MARK3 (HPRD) [PMID 14760703]; MAST2 (HPRD) [PMID 14760703]; MASTL (IntAct/BioGRID) [PMID 20360068]; MBD5 (BioGRID) [PMID 36180891]; MBD6 (BioGRID) [PMID 36180891]; MCL1 (BioGRID) [PMID 33961781]; MCM2 (BioGRID) [PMID 25963833]; ME2 (HPRD) [PMID 14760703]; METTL3 (IntAct/BioGRID) [PMID 29507755]; MIB1 (IntAct/BioGRID) [PMID 26496610]; MIGA1 (BioGRID) [PMID 33961781]; MINK1 (IntAct/BioGRID) [PMID 32707033]; MOB4 (IntAct/BioGRID) [PMID 18782753, 19156129, 20360068, 33961781]; MORC3 (IntAct/BioGRID) [PMID 20360068, 26496610, 27173435, 33961781, 35271311, 35914814]; MORN3 (IntAct/BioGRID) [PMID 32296183]; MPHOSPH9 (BioGRID) [PMID 35271311].
DYNLL1 interacts with MPO (IntAct/BioGRID) [PMID 20360068]; MRE11 (BioGRID) [PMID 30464262]; MRPS2 (BioGRID) [PMID 24981860]; MRPS23 (BioGRID) [PMID 24981860]; MRPS24 (BioGRID) [PMID 24981860]; MRPS28 (BioGRID) [PMID 24981860]; MSN (BioGRID) [PMID 35831314]; MTA1 (HPRD) [PMID 14760703]; MTCL1 (IntAct/BioGRID) [PMID 20360068, 26496610, 33961781, 35271311]; MTCL2 (IntAct/BioGRID) [PMID 20360068, 26496610, 33961781, 35271311]; MTPAP (IntAct/BioGRID) [PMID 20360068, 26496610, 27173435, 35271311]; MTR (HPRD) [PMID 14760703]; MX1 (IntAct) [PMID 30833792]; MYC (BioGRID) [PMID 35013218]; MYCBP (BioGRID) [PMID 35271311]; MYCN (BioGRID) [PMID 35013218]; MYH9 (BioGRID) [PMID 35831314]; MYO10 (BioGRID/HPRD) [PMID 14760703, 36861887]; MYO5A (BIND/BioGRID/HPRD) [PMID 10844022, 11148209, 35271311]; MYZAP (IntAct) [PMID 20412299]; N4BP2 (BioGRID) [PMID 33961781, 35271311]; N4BP3 (IntAct/BioGRID) [PMID 26496610]; NAA40 (BioGRID) [PMID 33916271]; NADK2 (BioGRID) [PMID 22939629]; NBN (BioGRID) [PMID 30464262].
DYNLL1 interacts with NCKIPSD (BioGRID) [PMID 35831314]; NDE1 (BioGRID) [PMID 33961781, 35271311]; NDEL1 (BioGRID) [PMID 30217970, 33961781, 35271311]; NDUFA4L2 (IntAct/BioGRID/HPRD) [PMID 16169070]; NEK6 (IntAct/BioGRID) [PMID 17353931, 32707033]; NEK7 (IntAct/BioGRID) [PMID 20360068, 26496610, 27173435, 32707033, 35271311]; NEK9 (IntAct/BioGRID) [PMID 20360068, 20562859, 25852190, 26496610, 27173435, 33961781 and 2 more]; NF2 (IntAct/BioGRID) [PMID 24366813]; NFKBIA (BIND/BioGRID/HPRD) [PMID 9372968]; NHLRC2 (BioGRID) [PMID 31594818]; NLN (IntAct/BioGRID) [PMID 26496610]; NME1 (BioGRID) [PMID 26344197]; NOS1 (BioGRID/HPRD) [PMID 8864115, 33961781]; NR2C2 (BioGRID) [PMID 30463901]; NRF1 (IntAct/BioGRID/HPRD) [PMID 11069771, 27173435]; NSA2 (HPRD) [PMID 14760703]; NTRK1 (HPRD) [PMID 11157096]; NTRK2 (HPRD) [PMID 11157096]; NTRK3 (HPRD) [PMID 11157096]; NUDCD3 (BioGRID) [PMID 35831314]; NUMA1 (BioGRID) [PMID 17172455]; NUPR1 (BioGRID) [PMID 32780723]; OFD1 (IntAct/BioGRID) [PMID 26496610, 26638075, 27173435, 33961781, 35271311]; OGT (BioGRID) [PMID 35271311]; OPTN (BioGRID) [PMID 35271311].
DYNLL1 interacts with OR7C2 (IntAct/BioGRID) [PMID 32296183]; OTUB1 (IntAct) [PMID 26752685]; OTUD6A (IntAct/BioGRID) [PMID 32296183]; P2RY6 (IntAct/BioGRID) [PMID 30833792]; PABPC1 (IntAct/BioGRID) [PMID 17353931]; PAFAH1B1 (BioGRID) [PMID 11056532, 35271311]; PAK1 (IntAct/DIP/BioGRID/HPRD) [PMID 15193260, 17389360, 21988832, 32814053]; PAN2 (BIND/HPRD) [PMID 11148209]; PARD3 (HPRD) [PMID 14760703]; PAX6 (IntAct/HPRD) [PMID 16098226]; PC (IntAct/BioGRID) [PMID 26496610]; PCBP1 (BioGRID) [PMID 26344197, 35831314]; PCM1 (IntAct/BioGRID) [PMID 26496610, 30217970]; PCNT (BioGRID) [PMID 35271311]; PDCD10 (IntAct/BioGRID) [PMID 20360068]; PDE4DIP (IntAct/BioGRID) [PMID 26496610, 29162697, 35271311]; PDIA3 (BioGRID) [PMID 35831314]; PDZRN3 (BioGRID) [PMID 33961781, 35271311]; PFKM (HPRD) [PMID 14760703]; PFKP (HPRD) [PMID 14760703]; PHLDA3 (IntAct) [PMID 17353931]; PHLDB2 (IntAct/BioGRID) [PMID 26496610]; PIAS1 (BioGRID) [PMID 34537242]; PIGR (IntAct/BioGRID) [PMID 20360068]; PIH1D1 (BioGRID) [PMID 28515276].
DYNLL1 interacts with PIP (IntAct/BioGRID) [PMID 20360068]; PKHD1 (HPRD) [PMID 14760703]; PKIA (BIND/IntAct/BioGRID/HPRD) [PMID 11978406, 32296183]; PKIB (BIND/HPRD) [PMID 11978406]; PKIG (BIND/IntAct/BioGRID/HPRD) [PMID 11978406, 32296183]; PLCG1 (BioGRID) [PMID 35831314]; PLEKHA4 (BioGRID) [PMID 31091453]; PLEKHH2 (BioGRID) [PMID 35271311]; POGZ (BioGRID) [PMID 35271311]; POLH (HPRD) [PMID 14760703]; PPFIBP1 (IntAct/BioGRID) [PMID 26496610, 35271311]; PPP1R12A (BioGRID) [PMID 35271311]; PPP2CA (IntAct/BioGRID) [PMID 20360068]; PPP2CB (IntAct/BioGRID) [PMID 20360068, 35271311]; PPP2R1A (IntAct/BioGRID) [PMID 20360068, 26496610, 35271311]; PPP2R1B (BioGRID) [PMID 35271311]; PPP2R2B (IntAct/BioGRID) [PMID 19156129]; PPP3R2 (BioGRID) [PMID 32296183]; PPT1 (BioGRID) [PMID 26217791]; PRKACA (IntAct/BioGRID) [PMID 23455922, 35271311]; PRKACB (IntAct/BioGRID) [PMID 23455922, 26496610, 33961781]; PRKACG (BioGRID) [PMID 33961781]; PRKAR2A (IntAct/BioGRID) [PMID 20360068, 26496610, 35271311]; PRKAR2B (BioGRID) [PMID 33961781]; PRKCZ (IntAct/BioGRID) [PMID 25852190].
DYNLL1 interacts with PRKN (BioGRID) [PMID 35256949]; PRPF8 (BioGRID) [PMID 28515276]; PSMD11 (BioGRID) [PMID 35831314]; PSME3 (BioGRID) [PMID 29934401]; PTPN12 (BioGRID) [PMID 35271311]; PXN (BioGRID) [PMID 33961781, 35271311]; QARS1 (BioGRID) [PMID 35831314]; RAB4A (HPRD) [PMID 11243854]; RACK1 (IntAct/BioGRID) [PMID 18420585, 22863883]; RAD50 (BioGRID) [PMID 30464262]; RAE1 (IntAct/BioGRID) [PMID 17172455, 26496610]; RAF1 (IntAct/BioGRID) [PMID 27173435]; RASGRP4 (IntAct/BioGRID) [PMID 32296183]; RB1CC1 (BioGRID) [PMID 34226595]; RBL1 (IntAct) [PMID 17353931]; RBM39 (BioGRID) [PMID 28302793]; RC3H2 (BioGRID) [PMID 30209976]; RCOR1 (IntAct/BioGRID) [PMID 20360068, 33961781, 35271311]; RCOR2 (BioGRID) [PMID 33961781, 35271311]; RCOR3 (IntAct/BioGRID) [PMID 20360068, 33961781, 35271311]; REDIC1 (IntAct/BioGRID) [PMID 32296183]; RELCH (BioGRID) [PMID 33961781, 35271311]; RERE (BioGRID) [PMID 33961781]; RET (BioGRID) [PMID 26496610, 30217970]; RGS2 (IntAct/BioGRID/HPRD) [PMID 16169070, 21900206].
DYNLL1 interacts with RHEX (IntAct/BioGRID) [PMID 26186194, 28514442]; RIN3 (BioGRID) [PMID 32552912]; RNF114 (BioGRID) [PMID 35619131]; RNF214 (IntAct/BioGRID) [PMID 27173435, 35271311]; RNF41 (BioGRID) [PMID 33961781]; RPGRIP1L (IntAct/BioGRID) [PMID 27173435]; RPS2 (BioGRID) [PMID 22863883]; RPS21 (BioGRID) [PMID 22863883]; RPS3 (BioGRID) [PMID 22863883]; RPS5 (BioGRID) [PMID 22863883]; RPS6KA5 (IntAct/BioGRID) [PMID 32707033]; RPSA (BioGRID) [PMID 22863883]; RRP1B (IntAct) [PMID 20926688]; RSBN1 (BioGRID) [PMID 33961781, 35271311]; RSBN1L (BioGRID) [PMID 33961781, 35271311]; RUNX1 (BioGRID) [PMID 28533407]; S100A4 (IntAct/BioGRID) [PMID 26496610]; SAP130 (BioGRID) [PMID 35831314]; SECISBP2L (IntAct/BioGRID) [PMID 26496610, 33961781, 35271311]; SEPTIN4 (IntAct/BioGRID) [PMID 32296183]; SFMBT1 (IntAct/BioGRID) [PMID 27705803]; SHANK2 (BioGRID) [PMID 10844022]; SHMT2 (IntAct/BioGRID) [PMID 27173435]; SHROOM3 (HPRD) [PMID 14760703]; SIK2 (BioGRID) [PMID 33947818].
DYNLL1 interacts with SIRT6 (BioGRID) [PMID 34244565]; SKP1 (IntAct/BioGRID) [PMID 20360068, 27705803, 35271311]; SLC13A1 (BioGRID) [PMID 18407958]; SLC16A11 (IntAct) [PMID 28666119]; SLC25A10 (BIND) [PMID 15117959]; SLMAP (BioGRID) [PMID 35271311]; SMCP (IntAct/BioGRID) [PMID 32296183]; SNCA (IntAct/BioGRID) [PMID 18614564, 26496610]; SNCG (IntAct/BioGRID) [PMID 17353931]; SNX3 (BioGRID) [PMID 26344197]; SNX4 (BioGRID) [PMID 35831314]; SPAG5 (IntAct/BioGRID) [PMID 20360068, 26496610, 33961781, 35271311]; SPDL1 (BioGRID) [PMID 30258100]; SPSB2 (BioGRID) [PMID 33961781]; SPTLC1 (IntAct/BioGRID) [PMID 26496610]; SSX2IP (IntAct/BioGRID) [PMID 26496610]; STK24 (IntAct/BioGRID) [PMID 23455922, 32707033]; STK25 (IntAct/BioGRID) [PMID 20360068, 23455922]; STK26 (IntAct/BioGRID) [PMID 20360068, 23455922, 35271311]; STOX2 (BioGRID) [PMID 33961781, 35271311]; STRADA (IntAct/BioGRID) [PMID 32707033]; STRIP1 (IntAct/BioGRID) [PMID 20360068, 33961781, 35271311]; STRIP2 (BioGRID) [PMID 33961781, 35271311]; STRN (IntAct/BioGRID) [PMID 20360068, 26496610, 33961781, 35271311]; STRN3 (IntAct/BioGRID) [PMID 20360068, 26496610, 33961781, 35271311].
DYNLL1 interacts with STRN4 (IntAct/BioGRID) [PMID 18782753, 20360068, 26496610, 33961781, 35271311]; STXBP5L (BioGRID) [PMID 25002582]; TERT (BioGRID) [PMID 23741361]; TGOLN2 (IntAct/BioGRID) [PMID 29568061]; THAP10 (IntAct/BioGRID) [PMID 32296183]; THAP8 (IntAct/BioGRID/HPRD) [PMID 16169070]; TIPARP (BioGRID) [PMID 35439318]; TLK1 (IntAct/BioGRID) [PMID 20360068, 26496610, 32707033, 33961781, 35271311]; TLK2 (IntAct/BioGRID) [PMID 20360068, 26496610, 27173435, 32707033, 33323470, 33961781 and 1 more]; TNF (BioGRID) [PMID 27545878]; TNFRSF10A (IntAct/BioGRID) [PMID 30833792]; TNFRSF14 (IntAct/BioGRID) [PMID 21900206]; TNIP2 (BioGRID) [PMID 27609421]; TOMM20 (IntAct) [PMID 18420585]; TP53BP1 (IntAct/BioGRID/HPRD) [PMID 15611139, 20360068, 26496610, 30464262, 33961781, 35271311]; TPR (BioGRID) [PMID 35831314]; TRAF3IP3 (IntAct/BioGRID) [PMID 18782753]; TRAK1 (BioGRID) [PMID 33961781, 35271311]; TRIM14 (BioGRID) [PMID 29053956]; TRIM25 (BioGRID) [PMID 35831314]; TRIM54 (IntAct/BioGRID) [PMID 31391242]; TRIM67 (BioGRID) [PMID 36215168]; TRPS1 (IntAct/BioGRID) [PMID 12761050, 20360068, 26496610, 33961781, 35271311]; TSNARE1 (IntAct/BioGRID) [PMID 32296183]; TSNAX (IntAct/BioGRID) [PMID 26496610].
DYNLL1 interacts with TUBA3C (HPRD) [PMID 14760703]; TUBA3D (HPRD) [PMID 14760703]; TUBB (HPRD) [PMID 14760703]; TXNDC17 (BioGRID/HPRD) [PMID 14607843]; UBQLN1 (BioGRID) [PMID 35271311]; UBQLN2 (BioGRID) [PMID 35271311]; UBQLN4 (BioGRID) [PMID 35271311]; UBR7 (BioGRID) [PMID 29511261]; UFL1 (BioGRID) [PMID 32807901]; USP28 (BioGRID) [PMID 33961781]; VIM (HPRD) [PMID 14760703]; WDR13 (BioGRID) [PMID 33961781]; WDR6 (BioGRID) [PMID 35831314]; WDR90 (IntAct/BioGRID) [PMID 26496610]; WTAP (IntAct/BioGRID) [PMID 29507755]; WWC1 (IntAct/BioGRID) [PMID 24366813, 35271311]; WWC2 (BioGRID) [PMID 33961781, 35271311]; XIAP (IntAct/BioGRID) [PMID 27173435, 33961781, 35271311]; XRCC4 (BioGRID) [PMID 33961781, 35271311]; YAP1 (BioGRID) [PMID 35271311]; ZBTB2 (BioGRID) [PMID 33301849]; ZC3H18 (BioGRID) [PMID 29298432]; ZDHHC5 (IntAct) [PMID 31402609]; ZHX1 (IntAct/BioGRID) [PMID 16169070]; ZMYM2 (IntAct/BioGRID) [PMID 20360068, 26496610, 32891193, 33961781, 35271311].
DYNLL1 interacts with ZMYM3 (IntAct/BioGRID) [PMID 20360068, 26496610, 33961781, 35271311]; ZMYM4 (IntAct/BioGRID) [PMID 20360068, 26496610, 27705803, 33961781, 35271311]; ZMYM6 (BioGRID) [PMID 33961781, 35271311]; ZMYND11 (BIND/BioGRID/HPRD) [PMID 11148209, 15897869, 35271311]; ZNF354A (HPRD) [PMID 14760703]; ZNF608 (BioGRID) [PMID 33961781, 35271311]; ZNF609 (IntAct/BioGRID) [PMID 20360068, 26496610, 33961781, 35271311]; ZNF710 (IntAct/BioGRID) [PMID 32296183, 35271311]; ZRANB1 (BioGRID) [PMID 35944360].
DYNLL1 is in a complex with DCTN1 (CORUM) [PMID 17403682]; DYNC1H1 (IntAct/CORUM) [PMID 14681455, 17403682, 24986880]; DYNC1I1 (CORUM) [PMID 17403682]; DYNC1I2 (IntAct) [PMID 14681455, 24986880]; DYNC1LI1 (CORUM) [PMID 17403682]; DYNC1LI2 (IntAct) [PMID 14681455, 24986880]; DYNC2H1 (CORUM) [PMID 25205765]; DYNC2I1 (CORUM) [PMID 25205765]; DYNC2I2 (CORUM) [PMID 25205765]; DYNC2LI1 (CORUM) [PMID 25205765]; DYNLL2 (CORUM) [PMID 25205765]; DYNLRB1 (IntAct/CORUM) [PMID 14681455, 24986880, 25205765]; DYNLRB2 (CORUM) [PMID 25205765]; DYNLT1 (IntAct/CORUM) [PMID 14681455, 24986880, 25205765]; DYNLT2B (CORUM) [PMID 25205765]; DYNLT3 (CORUM) [PMID 25205765]; KNSTRN (CORUM) [PMID 21402792]; NUDCD3 (CORUM) [PMID 25205765]; PLK1 (CORUM) [PMID 21402792]; SGO2 (CORUM) [PMID 21402792]; SPAG5 (CORUM) [PMID 21402792].